# RNA accumulation: decreased (polyhexamethylene biguanide)

Organism: Saccharomyces cerevisiae S288C
Source: Saccharomyces Genome Database phenotype annotations

Genes whose perturbation gives this phenotype (1):
- NCW2 (Ncw2p): null, classical genetics, decreased expression of CHS1 relative to wt after treatment with 0.002% polyhexamethylene biguanide, PMID:31598818

Parent terms: is a RNA accumulation: decreased
